GO term: spinal cord patterning
Species: Mus musculus
Database: Gene Ontology annotations
Description: The regionalization process that regulates the coordinated growth and establishes the non-random spatial arrangement of the spinal cord.
Identifier: GO:0021511
Parent terms: is a regionalization; part of spinal cord development
Child terms with annotated genes: spinal cord anterior/posterior patterning (1); spinal cord dorsal/ventral patterning (19)
Aspect: biological process
Evidence codes: IEA electronic annotation; IMP mutant phenotype

Genes annotated directly (1):
- Reln (reelin): acts upstream of or within, IMP PMID:16580148 | involved in, IEA

Further genes annotated to more specific terms (20):
- Fuz (fuzzy planar cell polarity protein)
- Ift88 (intraflagellar transport 88)
- Shh (sonic hedgehog signaling molecule)
- Ift122 (intraflagellar transport 122)
- Gdf11 (growth differentiation factor 11)
- Foxn4 (forkhead box N4)
- Chrd (chordin)
- Gli3 (GLI-Kruppel family member GLI3)
- Ascl1 (achaete-scute family bHLH transcription factor 1)
- Sufu (SUFU negative regulator of hedgehog signaling)
- Sox1 (SRY (sex determining region Y)-box 1)
- Rab23 (RAB23, member RAS oncogene family)
- Gli2 (GLI-Kruppel family member GLI2)
- Intu (inturned planar cell polarity protein)
- Dbx1 (developing brain homeobox 1)
- Dll4 (delta like canonical Notch ligand 4)
- Nkx2-2 (NK2 homeobox 2)
- Dmrt3 (doublesex and mab-3 related transcription factor 3)
- Smo (smoothened, frizzled class receptor)
- Lhx3 (LIM homeobox protein 3)
